Organism: Drosophila melanogaster
Source: Gene Ontology annotations
Aspect: cellular component
Evidence codes: IBA biological aspect of ancestor; IDA direct assay; IEA electronic annotation; ISS sequence or structural similarity; NAS non-traceable author statement

Genes annotated directly (4):
- CG17683 (uncharacterized protein): part of, NAS PMID:29491838; IBA
- Ciao1 (Ciao1): part of, IDA PMID:32632277; IEA; IBA
- galla-2 (galla-2): part of, IDA PMID:32632277; IBA; IEA
- Mms19 (Mms19): part of, ISS; IBA; ISS PMID:32632277

GO term: cytosolic [4Fe-4S] assembly targeting complex
A protein complex capable of condensing two 2Fe-2S clusters into one 4Fe-4S center in the cytoplasm and nucleus. In humans it consists of MMS19, CIAO1, CIAO2A/CIAO2B, CIAO3. MMS19, CIAO1 and CIAO2A/CIAO2B form a tight 'core' complex, whereas CIAO3 is an 'external' component of this complex.
Identifier: GO:0097361
Synonyms: CIA targeting complex
Parent terms: is a intracellular protein-containing complex; is a iron-sulfur cluster assembly complex
